# smooth

Organism: Homo sapiens
Source: Harmonizome dataset GeneRIF Biological Term Annotations
Set type: biological term
Association: gene-biological term associations from literature-supported statements describing functions of genes
Measurement: association by literature curation

Genes (828):
AAMP, ABCA1, ABCC8, ABCC9, ABL1, ACE2, ACKR1, ACKR3, ACSL4, ACTA1, ACTA2, ACTG2, ADAM12, ADAM33, ADCY2, ADCY6, ADGRE5, ADIPOQ, ADM, ADORA1, ADORA2B, ADORA3, ADRA1A, ADRA1B, ADRA1D,
ADRA2A, ADRA2B, ADRA2C, ADRB2, ADRB3, AGER, AGO2, AGT, AGTR1, AGTR2, AGTRAP, AIF1, AKAP13, AKT1, AKT2, ALOX12, ALOX15B, ALOX5, ALPP, ANGPT1, ANGPT2, ANGPTL1, ANKRD1, ANO1, ANTXR1,
ANXA1, ANXA2, AOC3, APEX1, APLN, APLNR, APOA1, APOD, APOE, APP, AR, ARB2A, AREG, ARG1, ARG2, ARHGAP42, ARHGEF11, ARHGEF12, ARHGEF2, ARHGEF25, ARID1B, ARL6IP5, ARPC2, ARPC3, ARRB2,
ATM, ATP2A2, ATP6AP2, ATP7A, AZU1, BAD, BAX, BCAR1, BCL2, BDKRB1, BDKRB2, BDNF, BGN, BIRC2, BIRC5, BMAL1, BMP2, BMP4, BMP7, BMPR1A, BMPR1B, BMPR2, BRCA1, BSG, BUB1B,
C3AR1, C5, C5AR1, CACNA1C, CACNA1G, CADM1, CALCA, CALCRL, CALD1, CALM1, CAMK2G, CAMP, CASP3, CASP8, CASP9, CASR, CAT, CAV1, CAV2, CCL11, CCL17, CCL2, CCL3, CCL5, CCL7,
CCN1, CCN2, CCN3, CCN4, CCND1, CCNE1, CCNE2, CCR1, CCR3, CCR8, CD38, CD40LG, CD44, CDH11, CDH13, CDH2, CDK2, CDK4, CDK6, CDKN1A, CDKN1B, CDKN2B, CEBPA, CEBPB, CEL,
CENPB, CFL1, CFTR, CHI3L1, CHN2, CHRM2, CHRM3, CIAPIN1, CIITA, CKAP4, CKLF, CLCN3, CLDN1, CLEC11A, CLIC4, CLU, CMA1, CNN1, CNR1, CNR2, COL1A1, COL1A2, COL3A1, COL4A5, COL4A6,
COMT, CORT, CREB1, CREBBP, CREG1, CRIP2, CRLF2, CRP, CSF2, CSRP3, CST3, CTHRC1, CTNNAL1, CTNNB1, CTSB, CX3CL1, CX3CR1, CXCL1, CXCL10, CXCL12, CXCL16, CXCL2, CXCL3, CXCL8, CXCR1,
CXCR4, CXCR6, CYBA, CYBB, CYP1B1, CYP26B1, CYSLTR1, DAB1, DAG1, DAPK3, DCN, DDR1, DDX39B, DES, DICER1, DKK3, DLG1, DMD, DOK1, DRD1, DRD2, DROSHA, DUSP1, E2F1, ECE1,
EDIL3, EDN1, EDNRA, EDNRB, EGFR, EGLN1, EGR1, EHF, EIF2AK2, ELANE, ELAVL1, ELN, EMILIN1, ENG, EP300, ESR1, ESR2, ETS1, EWSR1, F10, F2, F2R, F2RL1, F2RL2, F2RL3,
F3, F7, F8, FABP4, FAS, FASLG, FBLN5, FBN1, FBXO32, FCER1A, FCGR2B, FETUB, FGF1, FGF18, FGF2, FGF23, FGFRL1, FHOD1, FLNA, FLT1, FN1, FNTA, FOS, FOXH1, FOXL2,
FOXM1, FOXO1, FOXO3, FSTL1, GABBR1, GABBR2, GAS6, GATA6, GC, GDF5, GHRL, GJA1, GJC1, GMFG, GNA11, GNA12, GNA13, GNAI1, GPER1, GPR68, GRB2, GRK2, GRK6, GRP, GRPR,
GSK3B, GSR, GSTA1, HAS1, HAS2, HBEGF, HDAC8, HDC, HEY1, HEY2, HGF, HIF1A, HLA-G, HMGA2, HMGB1, HMGCR, HMGXB4, HMOX1, HOXA10, HOXA4, HPGD, HRAS, HRC, HRG, HRH1,
HSD11B1, HSP90AA1, HSPA4, HSPB1, HSPD1, HSPG2, HTR1B, HTR2B, ICAM1, ID1, ID2, ID3, IDO1, IER3, IFNG, IGF1, IGF1R, IGF2BP3, IGFBP1, IGFBP3, IGFBP5, IHH, IKBKB, IL13, IL15,
IL17A, IL18, IL19, IL1A, IL1B, IL22, IL24, IL32, IL4, IL4R, IL6, IL6R, IL6ST, IL9, ILK, INHA, INHBA, INS, IRAG1, IRF1, IRS1, ITGA2, ITGA4, ITGA5, ITGA7,
ITGAV, ITGB1, ITGB3, ITGB5, ITLN1, JAG1, JAK1, JAK2, JAZF1, JUN, JUNB, KCNA10, KCNA2, KCNA3, KCNA5, KCNB2, KCNC4, KCNH2, KCNJ11, KCNJ12, KCNJ14, KCNJ2, KCNJ5, KCNJ6, KCNJ8,
KCNJ9, KCNK3, KCNMA1, KCNMB1, KCNN3, KCNN4, KCNQ1, KCNQ5, KCNS3, KDM3A, KDR, KIT, KITLG, KL, KLF15, KLF2, KLF4, KNG1, KRT18, KRT8, LARP6, LATS2, LCN2, LEP, LEPR,
LGALS1, LGALS3, LILRB1, LILRB2, LIMK1, LMNA, LMOD1, LNPEP, LPAR1, LPAR2, LPP, LPXN, LRP1, LRP1B, LRP6, LTB4R, LYZ, MAP2K1, MAP3K7, MAPK1, MAPK14, MAPK3, MAPK7, MAPK8, MB,
MCAM, MCM4, MDK, MDM2, MED12, MED28, MET, MFGE8, MFN2, MGP, MIR1-1, MIR10A, MIR140, MIR143, MIR145, MIR146A, MIR15A, MIR15B, MIR17, MIR18B, MIR200C, MIR206, MIR20A, MIR21, MIR210,
MIR223, MIR24-1, MIR26A1, MIR31, MIR424, MIR638, MIR663A, MIRLET7B, MIRLET7G, MKI67, MLNR, MLST8, MMP1, MMP12, MMP14, MMP2, MMP26, MMP3, MMP7, MMP9, MPRIP, MRTFA, MSRB2, MSX2, MTHFR,
MTOR, MTTP, MX1, MYB, MYD88, MYH10, MYH11, MYH2, MYL2, MYL9, MYLK, MYOCD, NAMPT, NCF1C, NDRG4, NES, NEWENTRY, NF1, NFAT5, NFATC1, NFATC2, NFE2L2, NFKB1, NKRF, NKX3-1,
NKX6-1, NOD2, NOS1, NOS2, NOS3, NOTCH1, NOTCH2, NOTCH3, NOTCH4, NOX1, NOX4, NOX5, NOXA1, NPM1, NPPA, NPPC, NPR1, NPSR1, NPY, NPY2R, NQO1, NR1H2, NR1H3, NR3C1, NR3C2,
NR4A1, NR4A3, NRG1, NRP1, NTF3, NTN1, NTRK1, NTRK2, OLR1, ORAI1, OSM, OXTR, P2RX1, P2RY1, P2RY6, P4HA1, PAK1, PALLD, PAPPA, PARP1, PCNA, PCSK9, PDE2A, PDE4D, PDE5A,
PDGFA, PDGFB, PDGFC, PDGFD, PDGFRA, PDGFRB, PDHA1, PGF, PGGT1B, PGR, PIAS1, PIK3CA, PIK3CB, PIK3CG, PIM1, PIN1, PKN1, PLA2G2A, PLA2G4A, PLAU, PLAUR, PLCG1, PLG, PLIN2, PLK1,
PML, PODN, PODXL, POLDIP2, POSTN, POU1F1, PPARA, PPARD, PPARG, PPARGC1A, PPARGC1B, PPP1R12A, PPP1R14A, PPP1R1A, PPP5C, PREB, PRG4, PRKAR2A, PRKCA, PRKCB, PRKCD, PRKCE, PRKG1, PROC, PROCR,
PROS1, PRSS22, PTAFR, PTCH1, PTEN, PTGER1, PTGER2, PTGER3, PTGER4, PTGIS, PTGS1, PTGS2, PTH1R, PTK2, PTK2B, PTX3, PXN, RAC1, RACK1, RAF1, RAMP1, RAMP2, RANBP1, RAP1A, RAP1B,
RAPGEF3, RB1, RBP1, RBPJ, RCAN1, RELA, REN, RETN, RGS2, RGS4, RHEB, RHO, RHOA, RHOD, RIGI, RIPK3, ROCK1, ROCK2, RPTOR, RTN4, RUNX2, RXRA, RYR3, S100A11, S100A12,
S100A4, S1PR1, S1PR2, S1PR3, SAA1, SCARB1, SCARB2, SCN1B, SCN2A, SCN5A, SDC3, SDC4, SELENOS, SEMA3A, SEMA3E, SEMA3G, SERPINA1, SERPINB9, SERPINE1, SFTPD, SGK1, SHH, SIN3B, SIRPA, SIRT1,
SKP2, SLC12A1, SLC16A1, SLC18A1, SLC20A1, SLC23A2, SLC2A1, SLC2A12, SLC2A9, SLC4A7, SLC6A4, SLC7A11, SLC8A1, SLC9A1, SLIT2, SMAD1, SMAD2, SMAD3, SMAD5, SMAD9, SMARCA4, SMPD2, SMTN, SMTNL1, SOCS1,
SOCS3, SOD1, SOD2, SORL1, SP1, SPHK1, SPHKAP, SPP1, SPRR3, SPRY2, SQSTM1, SRC, SREBF1, SRF, SRI, SSH1, ST8SIA1, STAT1, STAT3, STAT6, STIM1, SUMF2, SUZ12, SYNE2, SYNM,
TACR1, TACR2, TACR3, TAF6L, TAGLN, TAS2R1, TBK1, TBXA2R, TDG, TEAD1, TEK, TET2, TFPI, TFPI2, TGFB1, TGFB1I1, TGFBR1, TGFBR2, THBD, THBS1, THY1, TIMP1, TJP2, TLR2, TLR3,
TLR4, TLR7, TLR8, TMTC3, TNC, TNF, TNFAIP3, TNFRSF11B, TNNI2, TP53, TP73, TPSAB1, TRIB1, TRIM63, TRPC1, TRPC3, TRPC4, TRPC6, TRPM3, TRPM4, TRPM7, TRPM8, TRPV1, TRPV2, TRPV3,
TRPV4, TSC2, TSC22D1, TSLP, TSPAN9, TTN, TYK2, TYMP, UBR5, UCHL1, UCN, UCP2, UNC5B, UPF1, USF2, USP5, VCAM1, VCAN, VDR, VEGFA, VTN, WNT5A, WT1, WTAP, YIPF5,
YY1, ZBTB16, ZDHHC8
